Neurodevelopmental disorder-slit-like lateral ventricles-intellectual disability syndrome
Homo sapiens, Orphanet rare diseases and associated genes

Identifier: ORPHA:664430
Parent terms: is a Multiple congenital anomalies/dysmorphic syndrome-intellectual disability; is a Genetic multiple congenital anomalies/dysmorphic syndrome-intellectual disability

Associated genes (1):
- SLC4A10 (solute carrier family 4 member 10): disease-causing germline mutation(s), PMID:37459438
